# absent parietal bone

Organism: Mus musculus (genes given as human orthologs)
Source: Harmonizome dataset MPO Gene-Phenotype Associations
Set type: phenotype
Association: gene-phenotype associations from phenotyping studies of knockout mice
Measurement: association by various assays depending on phenotype

absence of the curved bone forming part of the vault of the cranium (Mammalian Phenotype Ontology, MP_0004419)

Genes (8):
DISP1, GTF2IRD1, HSPG2, APAF1, TCOF1, TFAP2A, HHAT, SKI

Link: http://www.informatics.jax.org/searches/Phat.cgi?id=MP:0004419
